Set: pontine reticular formation, left
Species: Homo sapiens
Database: Harmonizome dataset Allen Brain Atlas Adult Human Brain Tissue Gene Expression Profiles
Set type: tissue
Association: gene-tissue associations by differential expression of gene across tissues
Measurement: gene expression by microarray

High expression (144):
- FEV (FEV transcription factor, ETS family member)
- TPH2 (tryptophan hydroxylase 2)
- SLC6A4 (solute carrier family 6 member 4)
- MFNG (MFNG O-fucosylpeptide 3-beta-N-acetylglucosaminyltransferase)
- F13A1 (coagulation factor XIII A chain)
- FHOD3 (formin homology 2 domain containing 3)
- DRD5 (dopamine receptor D5)
- CRYBA2 (crystallin beta A2)
- PGM3 (phosphoglucomutase 3)
- CCR3 (C-C motif chemokine receptor 3)
- DDC (dopa decarboxylase)
- GATA3 (GATA binding protein 3)
- LYPD5 (LY6/PLAUR domain containing 5)
- EPCIP (exosomal polycystin 1 interacting protein)
- KCNS3 (potassium voltage-gated channel modifier subfamily S member 3)
- NXPH2 (neurexophilin 2)
- BMP5 (bone morphogenetic protein 5)
- GPR132 (G protein-coupled receptor 132)
- NXPH1 (neurexophilin 1)
- NAPG (NSF attachment protein gamma)
- HSPE1P7 (heat shock protein family E (Hsp10) member 1 pseudogene 7)
- HCRTR2 (hypocretin receptor 2)
- SPCS2 (signal peptidase complex subunit 2)
- MVK (mevalonate kinase)
- CSAG4 (CSAG family member 4 (pseudogene))
- TCHH (trichohyalin)
- TMEM120A (transmembrane protein 120A)
- TRADD (TNFRSF1A associated via death domain)
- OR13C5 (olfactory receptor family 13 subfamily C member 5)
- PTGES (prostaglandin E synthase)
- PDCD6IP (programmed cell death 6 interacting protein)
- DNAJC18 (DnaJ heat shock protein family (Hsp40) member C18)
- OR4N3P (olfactory receptor family 4 subfamily N member 3 pseudogene)
- LUM (lumican)
- CACYBP (calcyclin binding protein)
- CHD6 (chromodomain helicase DNA binding protein 6)
- OTP (orthopedia homeobox)
- THSD7B (thrombospondin type 1 domain containing 7B)
- KPRP (keratinocyte proline rich protein)
- INPP5F (inositol polyphosphate-5-phosphatase F)
- TMEM245 (transmembrane protein 245)
- EIF1B (eukaryotic translation initiation factor 1B)
- CCNB1 (cyclin B1)
- MYBL1 (MYB proto-oncogene like 1)
- GRM8 (glutamate metabotropic receptor 8)
- IGFBP1 (insulin like growth factor binding protein 1)
- PTPRD (protein tyrosine phosphatase receptor type D)
- C1orf174 (chromosome 1 open reading frame 174)
- TMEM117 (transmembrane protein 117)
- LINC01120 (long independently transcribed non-coding RNA 1120)
- NDST4 (N-deacetylase and N-sulfotransferase 4)
- MIR100HG (mir-100-let-7a-2-mir-125b-1 cluster host gene)
- TMEM253 (transmembrane protein 253)
- C17orf75 (chromosome 17 open reading frame 75)
- AMIGO2 (adhesion molecule with Ig like domain 2)
- ARHGAP24 (Rho GTPase activating protein 24)
- CYP3A7 (cytochrome P450 family 3 subfamily A member 7)
- SIPA1L2 (signal induced proliferation associated 1 like 2)
- SLC18A2 (solute carrier family 18 member A2)
- HOXA4 (homeobox A4)
- CCDC152 (coiled-coil domain containing 152)
- IMPG2 (interphotoreceptor matrix proteoglycan 2)
- PNPO (pyridoxamine 5'-phosphate oxidase)
- NDNF (neuron derived neurotrophic factor)
- ABTB3 (ankyrin repeat and BTB domain containing 3)
- LOC646050
- HOXA7 (homeobox A7)
- SLC4A8 (solute carrier family 4 member 8)
- IRX2 (iroquois homeobox 2)
- HYPK (huntingtin interacting protein K)
- GRIK1 (glutamate ionotropic receptor kainate type subunit 1)
- FRA10AC1 (FRA10A associated CGG repeat 1)
- ACAT2 (acetyl-CoA acetyltransferase 2)
- DMXL1 (Dmx like 1)
- FAM225B (family with sequence similarity 225 member B)
- FAM199X (family with sequence similarity 199, X-linked)
- CDH19 (cadherin 19)
- RGS2 (regulator of G protein signaling 2)
- EPDR1 (ependymin related 1)
- HOXB3 (homeobox B3)
- TMEM191A (transmembrane protein 191A (pseudogene))
- ATP5ME (ATP synthase membrane subunit e)
- INA (internexin neuronal intermediate filament protein alpha)
- CPEB3 (cytoplasmic polyadenylation element binding protein 3)
- MFSD6 (major facilitator superfamily domain containing 6)
- PTPN20 (protein tyrosine phosphatase non-receptor type 20)
- CRBN (cereblon)
- SLC6A15 (solute carrier family 6 member 15)
- TMEM33 (transmembrane protein 33)
- STX16 (syntaxin 16)
- TWF1 (twinfilin actin binding protein 1)
- ZNF407-AS1 (ZNF407 antisense RNA 1)
- PAIP2B (poly(A) binding protein interacting protein 2B)
- EIF2AK1 (eukaryotic translation initiation factor 2 alpha kinase 1)
- PCDH12 (protocadherin 12)
- THAP10 (THAP domain containing 10)
- ARL6IP5 (ARF like GTPase 6 interacting protein 5)
- ST13P18 (ST13, Hsp70 interacting protein pseudogene 18)
- TTLL7 (tubulin tyrosine ligase like 7)
- ATP10B (ATPase phospholipid transporting 10B (putative))
- MTMR4 (myotubularin related protein 4)
- HS3ST5 (heparan sulfate-glucosamine 3-sulfotransferase 5)
- TRAPPC3L (trafficking protein particle complex subunit 3L)
- KANK4 (KN motif and ankyrin repeat domains 4)
- RCAN2 (regulator of calcineurin 2)
- MAB21L2 (mab-21 like 2)
- SLC6A19 (solute carrier family 6 member 19)
- MYBPC2 (myosin binding protein C2)
- HSPA4L (heat shock protein family A (Hsp70) member 4 like)
- DNAJC8 (DnaJ heat shock protein family (Hsp40) member C8)
- PCP4L1 (Purkinje cell protein 4 like 1)
- CHORDC1 (cysteine and histidine rich domain containing 1)
- RNMT (RNA guanine-7 methyltransferase)
- MMEL1 (membrane metalloendopeptidase like 1)
- ELOVL4 (ELOVL fatty acid elongase 4)
- CSDE1 (cold shock domain containing E1)
- USP32 (ubiquitin specific peptidase 32)
- MCF2 (MCF.2 cell line derived transforming sequence)
- BUB3 (BUB3 mitotic checkpoint protein)
- ASB18 (ankyrin repeat and SOCS box containing 18)
- KLK10 (kallikrein related peptidase 10)
- GLRX3 (glutaredoxin 3)
- PLPP4 (phospholipid phosphatase 4)
- TRIM2 (tripartite motif containing 2)
- DTD2 (D-aminoacyl-tRNA deacylase 2)
- SC5D (sterol-C5-desaturase)
- SNX27 (sorting nexin 27)
- ESYT1 (extended synaptotagmin 1)
- HOXA3 (homeobox A3)
- RAB5B (RAB5B, member RAS oncogene family)
- WDR70 (WD repeat domain 70)
- HSPA9 (heat shock protein family A (Hsp70) member 9)
- SULF2 (sulfatase 2)
- MTHFD2 (methylenetetrahydrofolate dehydrogenase (NADP+ dependent) 2, methenyltetrahydrofolate cyclohydrolase)
- EIF3J (eukaryotic translation initiation factor 3 subunit J)
- LINC02381 (long independently transcribed non-coding RNA 2381)
- RBM11 (RNA binding motif protein 11)
- HCCAT5 (hepatocellular carcinoma associated transcript 5)
- PFDN2 (prefoldin subunit 2)
- KPLCE (KPRP N-terminal and LCE C-terminal like protein)
- IGF1 (insulin like growth factor 1)
- COPS3 (COP9 signalosome subunit 3)
- MUSTN1 (musculoskeletal, embryonic nuclear protein 1)
- BORCS5 (BLOC-1 related complex subunit 5)

Low expression (197):
NLRX1, ZNRF3, TMEM216, DMC1, MTA1, CCDC9, DECR2, C2orf81, CROCC, GNB2, CTAGE15, KCNK4, PFN3, ENTPD7, DTX1, FAM107A, PKP2, CHTF8, MZF1, KDM5C, CTSH, YWHAH-AS1, KCTD15, RMDN2, PGAP6,
DUSP5P1, TMEM238, MIOS, NOTCH2NLA, GOLGA2P10, TNNT3, LGALS3, PLEKHF2, CRLS1, PYY, STX5, CACNA1F, KLRA1P, GJB5, SEC22A, CRYGN, SYCP3, AXIN2, DNPH1, TLCD3A, CCDC28B, ZNF358, EXOSC4, ATP13A1, IDUA,
R3HDM4, FAAP100, RPS4Y2, PGA3, RGL2, HPX, POLD2, VHLL, TAPBP, ZBTB7C, PHF21B, LINC00923, PPP1R16A, BAD, RASA4CP, TCTN1, MIDN, TMEM234, THSD1, KLHL26, ADORA2B, KLHL30, NR2F6, PYDC2, ENKD1,
ZNF81, LINC03042, VRK3, ERI3, RSPRY1, MOSMO, SUV39H1, WDR18, PRODH, SIPA1L1, LTK, DGAT1, TTTY14, KIF27, MOK, GAL3ST3, KPTN, DNAH1, PPP1R1B, KLHL36, LSMEM1, CRB1, SELE, SH3GL1, C1orf159,
CPSF4, GLI4, CDC42EP4, ESS2, SEL1L3, GLI2, MTF2, FLJ45248, EPOR, MST1R, GPR173, NPEPL1, BIN3, GAS2L1, GSTM4, CTU1, SEPHS1P4, THAP7, ADAMTS14, FBXW9, VPS37B, LGALS13, SUV39H2, UBE2I, PLIN5,
CEP295, SORBS1, DIAPH3, DUSP23, CFAP44, PGLS, ZNF7, MDGA1, RPE, IL17RC, ADSL, LOC284837, LYVE1, TMEM68, RFX3, FANCG, FBXL6, SAXO4, EAF2, CEACAM7, ZNF768, KDM5D, ABCB9, S100P, ANKHD1-EIF4EBP3,
SLC18B1, CXCR5, ZFTRAF1, TLE1, PCDH1, TLCD1, BOC, PTCH2, STK17B, CTNNB1, USP9Y, UCN, ZNF77, WDR25, CTDSPL2, EFEMP2, WDR73, WDR13, ASXL1, MBD3, PIGQ, TET3, PPP1R15A, FOSL1, DTX3,
TMUB1, MAPK15, LYPLA2P1, CCL4, PGLYRP2, FBXO6, CMTM4, TTI1, TXNDC11, ZNF395, CDK17, RGS12, ZSWIM9, GSTM2, TSTD2, TSTD1, WHR1, ABHD17C, EMC8, LY6E, TTYH3, ZNF549
